Organism: Mus musculus
Source: Mouse Genome Informatics, Mammalian Phenotype annotations of single-gene genotypes

Genes whose perturbation gives this phenotype (3):
- Br (brachyrrhine): Br/Br<+> PMID:9482226
- Ndst1 (N-deacetylase/N-sulfotransferase (heparan glucosaminyl) 1): Ndst1<tm1.1Grob>/Ndst1<tm1.1Grob> PMID:16020517
- Alx1 (ALX homeobox 1): Alx1<em1Jian>/Alx1<em1Jian> PMID:35127681

Phenotype: midline cleft upper lip
a vertical cleft through the center of the upper lip
Identifier: MP:0031445
Synonyms: central cleft upper lip; median cleft upper lip
Parent terms: is a cleft upper lip
